Gene set: abcd2
Organism: Homo sapiens
Source: Harmonizome dataset GeneRIF Biological Term Annotations
Set type: biological term
Association: gene-biological term associations from literature-supported statements describing functions of genes
Measurement: association by literature curation
ATP-binding cassette, sub-family D (ALD), member 2. The protein encoded by this gene is a member of the superfamily of ATP-binding cassette (ABC) transporters. ABC proteins transport various molecules across extra- and intra-cellular membranes. ABC genes are divided into seven distinct subfamilies (ABC1, MDR/TAP, MRP, ALD, OABP, GCN20, White). This protein is a member of the ALD subfamily, which is involved in peroxisomal import of fatty acids and/or fatty acyl-CoAs in the organelle. All known peroxisomal ABC transporters are half transporters which require a partner half transporter molecule to form a functional homodimeric or heterodimeric transporter. The function of this peroxisomal membrane protein is unknown; however this protein is speculated to function as a dimerization partner of ABCD1 and/or other peroxisomal ABC transporters. Mutations in this gene have been observed in patients with adrenoleukodystrophy, a severe demyelinating disease. This gene has been identified as a candidate for a modifier gene, accounting for the extreme variation among adrenoleukodystrophy phenotypes. This gene is also a candidate for a complement group of Zellweger syndrome, a genetically heterogeneous disorder of peroxisomal biogenesis. [provided by RefSeq, Jul 2008] (NCBI Entrez Gene Database, 225)

Genes (6):
- PEX19 (peroxisomal biogenesis factor 19)
- CTNNB1 (catenin beta 1)
- SREBF1 (sterol regulatory element binding transcription factor 1)
- ABCD2 (ATP binding cassette subfamily D member 2)
- TCF7L2 (transcription factor 7 like 2)
- NR1H3 (nuclear receptor subfamily 1 group H member 3)
